# neuroferritinopathy

Organism: Homo sapiens
Source: GenCC gene-disease validity submissions

Genes (1):
- FTL (ferritin light chain): moderate (autosomal dominant, Ambry Genetics); strong (autosomal dominant, Genomics England PanelApp); strong (autosomal dominant, Labcorp Genetics (formerly Invitae)) PMID:11438811 PMID:15099026; supportive (autosomal dominant, Orphanet) PMID:16116125 PMID:23447832; 1 more

Identifier: MONDO:0011638
